Organism: Homo sapiens
Source: Enrichr library Rare Diseases GeneRIF ARCHS4 Predictions
Set type: genes associated with a disease
Resource: https://www.ncbi.nlm.nih.gov/gene/about-generif

Genes (200):
DRC3, CCDC33, LRRIQ1, TCTN1, HOATZ, DRC9, SPATA18, FAM81B, FAM216B, DNAH10, TSPAN19, MORN2, DNAH3, DNAH5, TEKT2, VWA3B, DNAI1, CFAP157, AK7, CCDC74B, MYEF2, ZBTB8B, PIERCE1, CHST6, PTK2,
CDON, TCTN2, FAM229B, CFAP45, FANK1, ZFHX4, LDLRAD1, RFX3, LRRC49, MID1, CFAP74, SNTN, LRRC10B, DNAH6, CFAP52, LINC02210, CLXN, CFAP221, RCN2, FHAD1, DNAAF1, STK33, CDH2, CFAP91, ZNF462,
ZNF621, SAXO2, RSPH3, TMEM67, MDH1B, LRTOMT, SPAG16, SPAG6, FOXJ1, CEP112, SPATA6, CEP126, WDR19, MCF2L2, CAPSL, DNAH7, NPHP1, KIF21A, EPB41L4A, EFHB, ODAD1, EFCAB12, PCDHA4, RNFT2, WSB1,
DNAH11, SPEF2, TP53BP1, GLI3, KIAA2012, ADAMTSL3, CFAP43, PLCH1, UGGT2, TMEM231, MPDZ, FZD3, CCDC30, DNAI3, LRRC71, NME5, TOGARAM2, IFT57, SLIT2, CFAP54, DYNC2LI1, CFAP69, SPA17, IQCK, SRGAP3,
SPEF1, ASB3, DOCK7, SPAG17, TSPAN6, TUSC3, TENM4, DNAH12, CFAP126, IFT81, NEK10, CFAP65, AGBL2, RSPH10B, HYDIN, CDHR3, IFT38, AGO3, PCNX4, CFAP70, IFT22, DNAI7, MAGED1, CFAP263, SPATA17,
CFAP100, TMEM232, PFN2, OSCP1, CETN2, C6orf118, CIMAP3, RPGRIP1L, ZMYND10, DYNC2H1, ADGB, DCDC1, CC2D2A, CCDC146, CFAP90, CHD7, TPPP3, VWA3A, UBXN10, ODF2L, PPIL6, INTU, TMEM98, STOX2, TTC29,
DNAH9, EFHC1, CCDC40, CFAP44, RPAP2, TTC3, EFCAB6, IFT172, ODAD2, DNAH2, C2orf81, TUBA1A, MORN5, FBXL2, CFAP206, POU3F3, FAM227A, TEX9, SANBR, PLEKHA5, DNALI1, NWD1, MAPK10, ABI2, MAGED4B,
CCDC190, CFAP46, ZKSCAN1, RSPH4A, TTLL9, MAGI2, PHIP, EML1, ZBBX, RSPH1, ARMC3, TEKT1, MAGED2, CFAP276, CIBAR2, MLF1, DNAL1, CPLANE1, DRC1, SBF2, CDHR4, ZNF793, ENAH, RP11-467J12.4, CEP97

Set: Polydactyly
